Organism: Homo sapiens
Source: Harmonizome dataset DISEASES Text-mining Gene-Disease Association Evidence Scores
Set type: disease
Association: gene-disease associations from automated text-mining of biomedical literature
Measurement: association by text-mining

Genes (11):
- MET (MET proto-oncogene, receptor tyrosine kinase)
- FH (fumarate hydratase)
- FLCN (folliculin)
- ELOB (elongin B)
- ELOC (elongin C)
- CUL2 (cullin 2)
- MST1 (macrophage stimulating 1)
- HGF (hepatocyte growth factor)
- AKT2 (AKT serine/threonine kinase 2)
- HIF1A (hypoxia inducible factor 1 subunit alpha)
- TSC2 (TSC complex subunit 2)

Gene list: familial renal papillary carcinoma
